# sensitive to rhizoxin

Organism: Schizosaccharomyces pombe
Source: PomBase single-locus phenotype annotations

A phenotype observed in the vegetative growth phase of the life cycle in which cells show increased sensitivity to rhizoxin. Cells stop growing (and may die) at a concentration of rhizoxin that allows wild type cells to grow.

Genes whose perturbation gives this phenotype (1):
- nda3 (beta-1 tubulin): nda3-I100N (amino_acid_mutation, Not assayed or wild type, cell growth assay) PMID:2274023

Identifier: FYPO:0001843
Synonyms: hypersensitive to rhizoxin; sensitive to rhizoxin during vegetative growth
Parent terms: is a increased sensitivity to chemical during vegetative growth
